histone H2AXY142 kinase activity
Homo sapiens, Gene Ontology annotations

Catalysis of the reaction: histone H2AX-tyrosine (position 142) + ATP = (histone H2AX-phosphotyrosine (position 142) + ADP. This reaction is the addition of a phosphate group to the serine residue at position 142 of histone variant H2AX.

Identifier: GO:0140801
Synonyms: gamma-H2AX-S142 kinase activity; histone H2AX-Y142 kinase activity; histone kinase activity (H2AX-Y142 specific)
Parent terms: is a protein tyrosine kinase activity; is a histone H2AX kinase activity
Aspect: molecular function
Evidence codes: IDA direct assay; IEA electronic annotation

Genes annotated directly (1):
- BAZ1B (bromodomain adjacent to zinc finger domain 1B): enables, IDA PMID:19092802; IEA
